Organism: Homo sapiens
Source: DSigDB
Evidence: PubChem bioassay activity

Targets (28):
- ABL1 (ABL proto-oncogene 1, non-receptor tyrosine kinase)
- AKR1C4 (aldo-keto reductase family 1 member C4)
- ALDH1A1 (aldehyde dehydrogenase 1 family member A1): Potency 14.9889 uM
- ALOX15 (arachidonate 15-lipoxygenase): Potency 1.9953 uM
- BLM (BLM RecQ like helicase): Potency 15.8489 uM
- CASP6 (caspase 6)
- CYP1A2 (cytochrome P450 family 1 subfamily A member 2)
- CYP2C19 (cytochrome P450 family 2 subfamily C member 19): Potency 5.0119 uM
- CYP2C9 (cytochrome P450 family 2 subfamily C member 9): Potency 5.0119 uM
- CYP2D6 (cytochrome P450 family 2 subfamily D member 6 (gene/pseudogene)): Potency 31.6228 uM
- CYP3A4 (cytochrome P450 family 3 subfamily A member 4): Potency 31.6228 uM
- FEN1 (flap structure-specific endonuclease 1): Potency 17.7828 uM; Potency 35.4813 uM
- GAPDH (glyceraldehyde-3-phosphate dehydrogenase)
- HPGD (15-hydroxyprostaglandin dehydrogenase): Potency 3.1623 uM; Potency 7.9433 uM; Potency 28.1838 uM
- L3MBTL1 (L3MBTL histone methyl-lysine binding protein 1): Potency 15.8489 uM
- MAPT (microtubule associated protein tau): Potency 7.9433 uM; Potency 10.0 uM; Potency 25.1189 uM; Potency 28.1838 uM
- NR0B1 (nuclear receptor subfamily 0 group B member 1)
- NR5A1 (nuclear receptor subfamily 5 group A member 1)
- PLA2G7 (phospholipase A2 group VII)
- POLH (DNA polymerase eta): Potency 3.1623 uM; Potency 15.1014 uM
- POLK (DNA polymerase kappa): Potency 1.4125 uM; Potency 1.7783 uM; Potency 2.2387 uM; Potency 19.9526 uM
- PSIP1 (PC4 and SRSF1 interacting protein 1)
- RIN1 (Ras and Rab interactor 1)
- SMARCA2 (SWI/SNF related BAF chromatin remodeling complex subunit ATPase 2)
- TDP1 (tyrosyl-DNA phosphodiesterase 1): Potency 11.8856 uM; Potency 16.7889 uM; Potency 29.8554 uM
- THRB (thyroid hormone receptor beta): Potency 44.6684 uM
- TP53 (tumor protein p53): Potency 0.631 uM
- TRA (T cell receptor alpha locus)

Compound: baicalein
